GO term: negative regulation of complement activation
Species: Bos taurus
Database: Gene Ontology annotations
Description: Any process that stops, prevents, or reduces the frequency, rate or extent of complement activation.
Identifier: GO:0045916
Synonyms: down regulation of complement activation; down-regulation of complement activation; downregulation of complement activation; negative regulation of complement cascade
Parent terms: is a negative regulation of immune effector process; is a negative regulation of humoral immune response; is a regulation of complement activation
Regulates: negatively regulates complement activation
Child terms with annotated genes: negative regulation of complement activation, lectin pathway (1); negative regulation of activation of membrane attack complex (1); negative regulation of complement activation, alternative pathway (1); negative regulation of complement activation, classical pathway (3)
Aspect: biological process
Evidence codes: ISS sequence or structural similarity

Genes annotated directly (1):
- CLU (clusterin): involved in, ISS

Further genes annotated to more specific terms (5):
- CD46 (CD46 molecule)
- VSIG4 (V-set and immunoglobulin domain containing 4)
- C4BPA (complement component 4 binding protein alpha)
- LOC616002 (membrane cofactor protein)
- SERPING1 (serpin family G member 1)
